Dorsal Excitatory Neuron 11, spinal cord
Homo sapiens, Human Reference Atlas ASCT+B tables

Located in: lumbar spinal cord dorsal horn
Organ: spinal cord
References: https://doi.org/10.1016/j.neuron.2023.01.007

Gene markers (3):
- ISM1 (isthmin 1)
- NMU (neuromedin U)
- SOX5 (SRY-box transcription factor 5)
